neuroblastoma
Xenopus tropicalis, Alliance of Genome Resources disease annotations

An autonomic nervous system neoplasm that derives from immature nerve cells.

Identifier: DOID:769
Synonyms: neuroblastomas
Parent terms: is a autonomic nervous system neoplasm; is a Primitive Peripheral Neuroectodermal Tumors; is a Neuroblastic Tumor
Child terms with annotated genes: olfactory neuroblastoma (1)
Evidence codes: IEA electronic annotation

Associated genes (39):
- alk (ALK receptor tyrosine kinase): implicated via orthology, IEA based on ALK (Hsa); IEA based on ALK (Hsa), Alk (Dme)
- alkal1 (ALK and LTK ligand 1): implicated via orthology, IEA based on ALKAL1 (Hsa)
- alkal2 (ALK and LTK ligand 2): implicated via orthology, IEA based on ALKAL2 (Hsa)
- alox5ap (arachidonate 5-lipoxygenase activating protein): marker via orthology, IEA based on ALOX5AP (Hsa)
- arc3 (amphibian RCA protein 3): implicated via orthology, IEA based on Cd55 (Rno)
- arid1a (AT-rich interaction domain 1A): implicated via orthology, IEA based on ARID1A (Hsa)
- arid1b (AT-rich interaction domain 1B): implicated via orthology, IEA based on ARID1B (Hsa)
- cdkn2b (cyclin-dependent kinase inhibitor 2B): implicated via orthology, IEA based on CDKN2A (Hsa)
- chaf1a (chromatin assembly factor 1 subunit A): implicated via orthology, IEA based on CHAF1A (Hsa) | marker via orthology, IEA based on CHAF1A (Hsa)
- gas7 (growth arrest specific 7): implicated via orthology, IEA based on gas7a (Dre)
- igf1r (insulin like growth factor 1 receptor): implicated via orthology, IEA based on IGF1R (Hsa)
- kif1b (kinesin family member 1B): implicated via orthology, IEA based on KIF1B (Hsa)
- lin28b (lin-28 homolog B): implicated via orthology, IEA based on Lin28b (Mmu)
- llgl1 (LLGL1, scribble cell polarity complex component): implicated via orthology, IEA based on l(2)gl (Dme)
- llgl2 (LLGL2, scribble cell polarity complex component): implicated via orthology, IEA based on l(2)gl (Dme)
- LOC100490072: marker via orthology, IEA based on NODAL (Hsa)
- ltk (leukocyte receptor tyrosine kinase): implicated via orthology, IEA based on Alk (Dme), ltk (Dre)
- mtfp1 (mitochondrial fission process 1): marker via orthology, IEA based on MTFP1 (Hsa)
- mycn (MYCN proto-oncogene, bHLH transcription factor): implicated via orthology, IEA based on MYCN (Hsa)
- nf1 (neurofibromin 1): implicated via orthology, IEA based on nf1a (Dre)
- nkain2 (Sodium/potassium transporting ATPase interacting 2): marker via orthology, IEA based on NKAIN2 (Hsa)
- nme2 (NME/NM23 nucleoside diphosphate kinase 2): implicated via orthology, IEA based on NME1 (Hsa)
- nodal (nodal growth differentiation factor): marker via orthology, IEA based on NODAL (Hsa)
- nodal1 (nodal homolog 1): marker via orthology, IEA based on NODAL (Hsa)
- nodal2 (nodal homolog 2): marker via orthology, IEA based on NODAL (Hsa)
- nodal3.2 (nodal homolog 3, gene 2): marker via orthology, IEA based on NODAL (Hsa)
- nodal3.4 (nodal homolog 3, gene 4): marker via orthology, IEA based on NODAL (Hsa)
- nodal5 (nodal homolog 5): marker via orthology, IEA based on NODAL (Hsa)
- nodal5.4 (nodal homolog 5, gene 4): marker via orthology, IEA based on NODAL (Hsa)
- nodal5.5 (nodal homolog 5, gene 5): marker via orthology, IEA based on NODAL (Hsa)
- nodal6 (nodal homolog 6): marker via orthology, IEA based on NODAL (Hsa)
- nsd1 (nuclear receptor binding SET domain protein 1): implicated via orthology, IEA based on NSD1 (Hsa)
- ntrk1 (neurotrophic receptor tyrosine kinase 1): marker via orthology, IEA based on NTRK1 (Hsa)
- pecam1 (platelet and endothelial cell adhesion molecule 1): implicated via orthology, IEA based on PECAM1 (Hsa)
- phox2b (paired like homeobox 2B): implicated via orthology, IEA based on PHOX2B (Hsa)
- scnn1a (sodium channel, non voltage gated 1 alpha subunit): marker via orthology, IEA based on SCNN1A (Hsa)
- snrpe (small nuclear ribonucleoprotein polypeptide E): marker via orthology, IEA based on SNRPE (Hsa)
- tp53 (tumor protein p53): implicated via orthology, IEA based on tp53 (Dre)
- tp73 (tumor protein p73): implicated via orthology, IEA based on TP73 (Hsa)

Further genes annotated to more specific terms (1):
- hif1a (hypoxia inducible factor 1 subunit alpha)
